Centruroides infamatus: curated Gene Ontology annotations
Source: UniProt-GOA
Evidence codes: EXP inferred from experiment

extracellular region (cellular component, GO:0005576)
- P59897 (Beta-toxin Cii1): located in, EXP PMID:7725317; located in, EXP PMID:8653586
